PMC8275599-41598 2021 93715 MOESM4 ESM.xlsx-ACC DDR-protNames DDR1
Homo sapiens, Enrichr library Rummagene kinases

Study: PMC8275599
Set type: gene sets mined from supplementary tables of open-access papers
Resource: https://rummagene.com/

Genes (218):
APEX1 APLF APTX ATM ATR ATRIP ATRX BABAM1 BARD1 BLM BRCA1 BRCA2 BRCC3 BRIP1 CCNH CDC25A CDC25B CDC25C CDC5L CDK7 CETN2 CHAF1A CHEK1 CHEK2 CLK2
CUL4A DCLRE1A DCLRE1B DCLRE1C DDB1 DDB2 DMC1 DNA2 DNTT EID3 EME1 EME2 ERCC1 ERCC2 ERCC3 ERCC4 ERCC5 ERCC6 ERCC8 EXO1 FAN1 FANCA FANCB FANCC FANCD2
FANCE FANCF FANCG FANCI FANCL FANCM FEN1 GADD45A GADD45G GEN1 GTF2H1 GTF2H2 GTF2H2C GTF2H2C_2 GTF2H3 GTF2H4 GTF2H5 HELQ HERC2 HES1 HLTF HMGB1 HUS1 INO80 KAT5
LIG1 LIG3 LIG4 MAD2L2 MDC1 MGMT MLH1 MLH3 MMS19 MNAT1 MORF4L1 MPG MSH2 MSH3 MSH6 MUS81 MUTYH NBN NEIL1 NFATC2IP NHEJ1 NSMCE1 NSMCE2 NSMCE4A NTHL1
OGG1 PALB2 PARG PARP1 PARP2 PAXIP1 PCNA PLK3 PMS1 PMS2 PNKP POLA1 POLB POLD1 POLD2 POLD3 POLD4 POLE POLE2 POLE3 POLE4 POLH POLI POLK POLL
POLM POLN POLQ PPP4C PPP4R2 PPP4R4 PRKDC PRPF19 RAD1 RAD17 RAD18 RAD23A RAD23B RAD50 RAD51 RAD51B RAD51C RAD51D RAD52 RAD54B RAD54L RAD9A RAD9B RBBP8 RBX1
RECQL RECQL4 RECQL5 REV1 REV3L RFC1 RFC2 RFC3 RFC4 RFC5 RIF1 RMI1 RMI2 RNF168 RNF4 RNF8 RNMT RPA1 RPA2 RPA3 RRM2 RRM2B RTEL1 SETMAR SHPRH
SLX1A SLX1B SLX4 SMARCA4 SMARCAD1 SMARCC1 SMC5 SMC6 SMUG1 SPRTN SWSAP1 TCEA1 TDG TDP1 TELO2 TOP3A TOPBP1 TP53 TP53BP1 TREX1 UBE2A UBE2B UBE2N UBE2NL UBE2T
UBE2V2 UIMC1 UNG USP1 UVSSA WDR48 WEE1 WRN XAB2 XPA XPC XRCC1 XRCC2 XRCC3 XRCC4 XRCC5 XRCC6 ZSWIM7
